Disease: neurodevelopmental disorder with language delay and seizures
Species: Mus musculus
Database: Alliance of Genome Resources disease annotations
Description: An autosomal recessive intellectual developmental disorder characterized by early-onset seizures and global developmental delay with intellectual disability and speech delay that has material basis in homozygous or compound heterozygous mutation in the TIAM1 gene on chromosome 21q22.
Identifier: DOID:0070444
Synonyms: NEDLDS; TIAM1-RELATED CONDITION
Parent terms: is a autosomal recessive intellectual developmental disorder; is a epilepsy; is a Language Development Disorders
Evidence codes: IEA electronic annotation

Associated genes (2):
- Tiam1 (T cell lymphoma invasion and metastasis 1): implicated via orthology, IEA based on TIAM1 (Hsa), sif (Dme)
- Tiam2 (T cell lymphoma invasion and metastasis 2): implicated via orthology, IEA based on sif (Dme)
